# Curry-Jones syndrome

Organism: Homo sapiens
Source: Orphanet rare diseases and associated genes

Curry-Jones syndrome is a form of syndromic craniosynostosis characterized by unilateral coronal craniosynostosis or multiple suture synostosis associated with complete or partial agenesis of the corpus callosum, preaxial polysyndactyly and syndactyly of hands and/or feet, along with anomalies of the skin (characteristic pearly white areas that become scarred and atrophic, abnormal hair growth around the eyes and/or cheeks, and on the limbs), eyes (iris colobomas, microphthalmia,) and intestine (congenital short gut, malrotation, dysmotility, chronic constipation, bleeding and myofibromas). Developmental delay and variable degrees of intellectual disability may also be observed. Multiple intra-abdominal smooth muscle hamartomas, trichoblastoma of the skin, occipital meningoceles and development of desmoplastic medulloblastoma have been reported.

Associated genes (1):
- SMO (smoothened, frizzled class receptor): disease-causing somatic mutation(s), PMID:27236920

Identifier: ORPHA:1553
Parent terms: is a Syndromic craniosynostosis; is a Syndrome with corpus callosum agenesis/dysgenesis as a major feature; is a Multiple congenital anomalies/dysmorphic syndrome-intellectual disability; is a Genetic multiple congenital anomalies/dysmorphic syndrome-intellectual disability
